Organism: Homo sapiens
Source: miEAA, miRTarBase mature

microRNAs (28):
- hsa-miR-361-5p
- hsa-miR-3612
- hsa-miR-1266-3p
- hsa-miR-30e-3p
- hsa-miR-30d-3p
- hsa-miR-650
- hsa-miR-4695-3p
- hsa-miR-4775
- hsa-miR-139-5p
- hsa-miR-4312
- hsa-miR-30a-3p
- hsa-miR-486-5p
- hsa-miR-6875-3p
- hsa-miR-124-3p
- hsa-miR-4433a-3p
- hsa-miR-4659a-3p
- hsa-miR-4768-3p
- hsa-miR-335-3p
- hsa-miR-4742-3p
- hsa-miR-7159-3p
- hsa-miR-4684-5p
- hsa-miR-5683
- hsa-miR-4695-5p
- hsa-miR-374a-3p
- hsa-miR-4659b-3p
- hsa-miR-3675-3p
- hsa-miR-6834-3p
- hsa-miR-532-5p

microRNA set: EPGN
